Set: epithelial cell development (GO:0002064)
Species: Caenorhabditis elegans
Database: WormEnrichr library GO Biological Process AutoRIF Predicted zscore
Set type: genes predicted for the term from their co-expression with genes already linked to it

Genes (200):
cdh-1, pezo-1, F26F12.3, unc-116, vab-10, mep-1, scd-1, nhr-119, sptf-3, sam-10, pqn-15, tsct-2, ncam-1, crb-1, Y79H2A.3, wnk-1, mtm-3, tftc-1, madd-2, W03G11.4, magi-1, sfa-1, set-16, F46H5.4, unc-73,
gei-8, dpy-28, ppm-1.D, plx-2, unc-51, vps-15, unc-70, cnk-1, mrck-1, ephx-1, etr-1, grdn-1, atx-2, Y50D7A.8, tub-2, dock-11, Y51F10.3, unc-33, tol-1, Y71G12B.13, nxf-1, scc-2, denn-4, wdfy-3, ttyh-1,
toe-4, rpm-1, egl-46, vps-50, daf-8, nhl-2, hecd-1, F54C8.6, mtm-10, syg-1, cdh-3, zoo-1, csk-1, mel-11, T24B8.7, shn-1, atg-9, ssl-1, dlg-1, larp-1, lin-17, pqn-41, snf-6, sax-7, gogo-1,
pis-1, set-26, C24A8.6, bltp-2, bris-1, let-711, sel-2, set-19, hpo-11, par-1, dys-1, F25F8.1, frm-7, ptp-3, tsg-101, cfi-1, fln-2, pqn-87, dgk-4, lrch-1, lin-59, cpt-1, hbl-1, sax-3, Y39G10AR.11,
rig-1, let-526, vab-15, zfh-2, Y50D7A.1, F07C6.4, afd-1, dpy-21, hda-4, ubxn-3, rin-1, ten-1, lron-11, H05C05.1, src-1, fzr-1, pqn-20, egl-27, col-99, jac-1, dip-2, pcf-11, Y71H2B.8, fnip-2, cbp-1,
C06B8.7, let-765, coh-1, Y64G10A.7, sup-26, unc-40, cdh-4, sup-37, ldb-1, ama-1, chd-7, tbc-14, myrf-2, lrp-2, slo-1, magu-1, ddr-2, K10C3.4, gpb-1, xrn-1, zfp-1, Y92H12BM.1, unc-53, rbc-2, unc-16,
B0353.1, mig-38, snrp-200, arid-1, unc-34, zag-1, tln-1, Y43F8C.3, attf-3, rig-4, F39C12.1, cmtr-1, K09F5.6, sma-9, sma-1, lem-2, lat-1, plx-1, rga-9, aat-3, fmil-1, pqn-65, phkb-1, rga-4, Y75B8A.6,
lin-13, cam-1, scpr-1, clec-78, dhhc-8, syg-2, M03C11.3, osg-1, B0198.3, vab-1, rbc-1, spc-1, ddr-1, cdh-9, R09E10.5, cip-2A, unc-44, sec-16A.2, nlr-1, B0511.12, lin-36, lst-6, ajm-1, Y75B8A.13, gck-4
